Organism: Homo sapiens
Source: Orphanet rare diseases and associated genes

Associated genes (1):
- CD96 (CD96 molecule): candidate gene tested, (not yet assessed) PMID:17847009 PMID:19449408

Disease: C syndrome
C syndrome is a rare multiple congenital anomaly/intellectual disability syndrome characterized by trigonocephaly and metopic suture synostosis, dysmorphic facial features, short neck, skeletal anomalies, and variable intellectual disability.
Identifier: ORPHA:1308
Parent terms: is a Syndromic craniosynostosis; is a Multiple congenital anomalies/dysmorphic syndrome-intellectual disability; is a Genetic multiple congenital anomalies/dysmorphic syndrome-intellectual disability
